brachydactyly
Mus musculus, Mouse Genome Informatics, Mammalian Phenotype annotations of single-gene genotypes

abnormally short digits

Identifier: MP:0002544
Synonyms: short digits
Parent terms: is a abnormal digit morphology

Genes whose perturbation gives this phenotype (35):
- Acan (aggrecan): Acan<cmd>/Acan<cmd>
- Adamts17 (ADAM metallopeptidase with thrombospondin type 1 motif 17): Adamts17<tm1.2Taks>/Adamts17<tm1.2Taks> PMID:31201465
- b2b1594Clo: b2b1594Clo/b2b1594Clo
- B3glct (beta-3-glucosyltransferase): B3glct<tm1.2Nari>/B3glct<tm1.2Nari> PMID:31600785
- Bmpr1b (bone morphogenetic protein receptor, type 1B): Bmpr1b<tm1Kml>/Bmpr1b<tm1Kml> PMID:10631182; Bmpr1b<Tg(ACTB-FLP)4917Dym>/Bmpr1b<Tg(ACTB-FLP)4917Dym> PMID:10631181
- cby (chubby): cby/cby PMID:3571949
- Chuk (conserved helix-loop-helix ubiquitous kinase): Chuk<tm1Mka>/Chuk<tm1Mka> PMID:10195896
- Col2a1 (collagen, type II, alpha 1): Col2a1<Rgsc856>/Col2a1<Rgsc856> PMID:21538020
- Dlx5 (distal-less homeobox 5): Dlx5/Dlx6<tm1Levi>/Dlx5/Dlx6<tm1Levi> PMID:12112878
- Dlx6 (distal-less homeobox 6): Dlx5/Dlx6<tm1Levi>/Dlx5/Dlx6<tm1Levi> PMID:12112878
- Dnase1l2 (deoxyribonuclease 1-like 2): Dnase1l2<tm1(KOMP)Wtsi>/Dnase1l2<tm1(KOMP)Wtsi>; Dnase1l2<tm1.1(KOMP)Wtsi>/Dnase1l2<tm1.1(KOMP)Wtsi>
- Evx2 (even-skipped homeobox 2): Evx2/Hoxd13<tm5.1(Hoxd11/lacZ)Ddu>/Evx2/Hoxd13<tm5.1(Hoxd11/lacZ)Ddu> PMID:8674109; Evx2/Hoxd13<tm5(Hoxd11/lacZ)Ddu>/Evx2/Hoxd13<tm5(Hoxd11/lacZ)Ddu> PMID:8674109
- Furin (furin, paired basic amino acid cleaving enzyme): Furin<tm1b(EUCOMM)Wtsi>/Furin<+>
- Gas1 (growth arrest specific 1): Gas1<tm1Fan>/Gas1<tm1Fan> PMID:12399319
- Gdf5 (growth differentiation factor 5): Gdf5<Bp-5J>/Gdf5<+>; Gdf5<bp-6J>/Gdf5<bp-6J>
- Gkn2 (gastrokine 2): Gkn2<tm1.1(KOMP)Vlcg>/Gkn2<tm1.1(KOMP)Vlcg>
- Hoxa13 (homeobox A13): Hoxa13<tm1Jwi>/Hoxa13<+> PMID:15385446; Hoxa13<Hd>/Hoxa13<Hd> PMID:5519671; Hoxa13<Hd>/Hoxa13<+> PMID:5519671; 2 more
- Hoxd12 (homeobox D12): Hoxd12<tm2Ddu>/Hoxd12<tm2Ddu> PMID:9659925; Hoxd12<m1Hsj>/Hoxd12<m1Hsj> PMID:19108020
- Hoxd13 (homeobox D13): Hoxd13<tm1Ddu>/Hoxd13<tm1Ddu> PMID:8106170; Hoxd13<spdh>/Hoxd13<spdh> PMID:9580668; Hoxd13<Dyc>/Hoxd13<+> PMID:19546318; 3 more
- Lrp4 (low density lipoprotein receptor-related protein 4): Lrp4<mdig>/Lrp4<mdig>; Lrp4<dan>/Lrp4<dan> PMID:16517118; Lrp4<mdig>/Lrp4<mdig> PMID:16517118; 1 more
- Mecom (MDS1 and EVI1 complex locus): Mecom<Jbo>/Mecom<Jbo> PMID:17029558
- Mogs (mannosyl-oligosaccharide glucosidase): Mogs<tm1(KOMP)Vlcg>/Mogs<+>
- Nipbl (NIPBL cohesin loading factor): Nipbl<Gt(RRS564)Byg>/Nipbl<+> PMID:19763162
- Npr2 (natriuretic peptide receptor 2): Npr2<cn>/Npr2<cn> PMID:5713631
- Nsdhl (NAD(P) dependent steroid dehydrogenase-like): Nsdhl<Bpa-1H>/Nsdhl<+> PMID:4588955
- Pitx1 (paired-like homeodomain transcription factor 1): Pitx1<tm1Rsd>/Pitx1<tm1Rsd> PMID:10049363
- Porcn (porcupine O-acyltransferase): Porcn<tm1Vdv>/Porcn<+> PMID:22412863; Porcn<tm1Vdv>/Y PMID:22412863
- Prickle1 (prickle planar cell polarity protein 1): Prickle1<tm1Asw>/Prickle1<tm1Asw> PMID:25190059; Prickle1<tm1Asw>/Prickle1<tm1.2Asw> PMID:25190059
- Prkar1a (protein kinase, cAMP dependent regulatory, type I, alpha): Prkar1a<tm1.1Geno>/Prkar1a<+> PMID:27589370
- Rdh10 (retinol dehydrogenase 10 (all-trans)): Rdh10<tm1.1Ics>/Rdh10<tm1.1Ics> PMID:21930923; Rdh10<tm2Ics>/Rdh10<tm2Ics> PMID:21930923
- Ror2 (receptor tyrosine kinase-like orphan receptor 2): Ror2<tm1Gdy>/Ror2<tm1Gdy> PMID:10700181; Ror2<tm1Ymi>/Ror2<tm1Ymi> PMID:14745966; Ror2<tm1Anec>/Ror2<tm1Anec> PMID:18353862
- Sfrp2 (secreted frizzled-related protein 2): Sfrp2<tm1.1Brle>/Sfrp2<tm1.1Brle> PMID:18446812
- Shh (sonic hedgehog signaling molecule): Shh<Dsh>/Shh<+>; Shh<Dsh>/Shh<+> PMID:15841179; Shh<Dsh>/Shh<Dsh> PMID:8270769
- Spry4 (sprouty RTK signaling antagonist 4): Spry4<tm1b(KOMP)Mbp>/Spry4<tm1b(KOMP)Mbp>
- Tbx4 (T-box 4): Tbx4<tm1.1Kng>/Tbx4<tm1.1Kng> PMID:18579682; Tbx4<tm1.1Kng>/Tbx4<+> PMID:18579682
